# MEDICATION USE (THYROID PREPARATIONS)

Organism: Homo sapiens
Source: Enrichr library GWAS Catalog 2025
Set type: genes mapped to variants associated with a trait
Resource: https://www.ebi.ac.uk/gwas

Genes (93):
- FADS2 (fatty acid desaturase 2)
- CCDC88B (coiled-coil and HOOK domain protein 88B)
- TCF7 (transcription factor 7)
- RAD51B (RAD51 paralog B)
- STK25 (serine/threonine kinase 25)
- JAK1 (Janus kinase 1)
- BHLHE40 (basic helix-loop-helix family member e40)
- PSMC3 (proteasome 26S subunit, ATPase 3)
- SLC25A37 (solute carrier family 25 member 37)
- RPS26 (ribosomal protein S26)
- VAV3 (vav guanine nucleotide exchange factor 3)
- ATP6V0D1 (ATPase H+ transporting V0 subunit d1)
- IL15RA (interleukin 15 receptor subunit alpha)
- LPP (LIM domain containing preferred translocation partner in lipoma)
- TYK2 (tyrosine kinase 2)
- RBPJ (recombination signal binding protein for immunoglobulin kappa J region)
- CD226 (CD226 molecule)
- CIP2A (cellular inhibitor of PP2A)
- BLTP3A (bridge-like lipid transfer protein family member 3A)
- MFSD6 (major facilitator superfamily domain containing 6)
- IL2RA (interleukin 2 receptor subunit alpha)
- ILDR1 (immunoglobulin like domain containing receptor 1)
- ETS1 (ETS proto-oncogene 1, transcription factor)
- CD247 (CD247 molecule)
- CAMK4 (calcium/calmodulin dependent protein kinase IV)
- SBNO2 (strawberry notch homolog 2)
- AFF1 (ALF transcription elongation factor 1)
- FGD2 (FYVE, RhoGEF and PH domain containing 2)
- SIK3 (SIK family kinase 3)
- MACIR (macrophage immunometabolism regulator)
- IQCN (IQ motif containing N)
- PDE10A (phosphodiesterase 10A)
- PTPN2 (protein tyrosine phosphatase non-receptor type 2)
- CCN4 (cellular communication network factor 4)
- NFKB1 (nuclear factor kappa B subunit 1)
- AGO2 (argonaute RISC catalytic component 2)
- DEFB136 (defensin beta 136)
- SLC66A1 (solute carrier family 66 member 1)
- CD2 (CD2 molecule)
- CPT1C (carnitine palmitoyltransferase 1C)
- POP7 (POP7 ribonuclease P/MRP subunit)
- PTPN11 (protein tyrosine phosphatase non-receptor type 11)
- TPO (thyroid peroxidase)
- FLT3 (fms related receptor tyrosine kinase 3)
- C1QTNF6 (C1q and TNF related 6)
- TIMMDC1 (translocase of inner mitochondrial membrane domain containing 1)
- MED7 (mediator complex subunit 7)
- ELMO1 (engulfment and cell motility 1)
- SPATA13 (spermatogenesis associated 13)
- ZC3H7B (zinc finger CCCH-type containing 7B)
- NFATC1 (nuclear factor of activated T cells 1)
- NOD2 (nucleotide binding oligomerization domain containing 2)
- ARID5B (AT-rich interaction domain 5B)
- HLA-DQB1 (major histocompatibility complex, class II, DQ beta 1)
- CAMSAP2 (calmodulin regulated spectrin associated protein family member 2)
- TNPO1 (transportin 1)
- TMEM131 (transmembrane protein 131)
- TNFRSF14 (TNF receptor superfamily member 14)
- PDE1C (phosphodiesterase 1C)
- IL12RB2 (interleukin 12 receptor subunit beta 2)
- HORMAD2 (HORMA domain containing 2)
- PLEKHA1 (pleckstrin homology domain containing A1)
- SDF4 (stromal cell derived factor 4)
- TG (thyroglobulin)
- RAB5C (RAB5C, member RAS oncogene family)
- CTLA4 (cytotoxic T-lymphocyte associated protein 4)
- TLR3 (toll like receptor 3)
- PRKCQ (protein kinase C theta)
- ITGB3 (integrin subunit beta 3)
- PPARG (peroxisome proliferator activated receptor gamma)
- SLC1A2 (solute carrier family 1 member 2)
- STAT4 (signal transducer and activator of transcription 4)
- FAP (fibroblast activation protein alpha)
- AKAP11 (A-kinase anchoring protein 11)
- PANX1 (pannexin 1)
- PLGRKT (plasminogen receptor with a C-terminal lysine)
- PDE8B (phosphodiesterase 8B)
- INPP5B (inositol polyphosphate-5-phosphatase B)
- CCR8 (C-C motif chemokine receptor 8)
- BACH2 (BACH transcriptional regulator 2)
- TNFRSF11B (TNF receptor superfamily member 11b)
- BRD7 (bromodomain containing 7)
- IRF4 (interferon regulatory factor 4)
- PTPN22 (protein tyrosine phosphatase non-receptor type 22)
- PNPT1 (polyribonucleotide nucleotidyltransferase 1)
- UBASH3A (ubiquitin associated and SH3 domain containing A)
- CD69 (CD69 molecule)
- RASGRP1 (RAS guanyl releasing protein 1)
- SH2B3 (SH2B adaptor protein 3)
- TICAM1 (TIR domain containing adaptor molecule 1)
- MSRA (methionine sulfoxide reductase A)
- NEK6 (NIMA related kinase 6)
- IFITM2 (interferon induced transmembrane protein 2)
